Ruegeria sp. TM1040: curated Gene Ontology annotations
Source: UniProt-GOA
Evidence codes: ISS sequence or structural similarity

L-tryptophan 2,3-dioxygenase activity (molecular function, GO:0004833)
- kynA (Tryptophan 2,3-dioxygenase): enables, ISS

heme binding (molecular function, GO:0020037)
- kynA: enables, ISS
